Organism: Mus musculus
Source: miEAA, miRPathDB GO Molecular function mature

microRNAs (10):
mmu-miR-151-5p, mmu-miR-1983, mmu-miR-1b-3p, mmu-miR-3097-5p, mmu-miR-323-3p, mmu-miR-3470b, mmu-miR-412-3p, mmu-miR-471-3p, mmu-miR-488-3p, mmu-miR-669g

microRNA set: transmembrane transporter activity
